# JUNB mouse

Organism: Mus musculus
Source: Enrichr library TRRUST Transcription Factors 2019
Set type: curated targets of a transcription factor
Resource: https://www.grnpedia.org/trrust/

Genes (9):
- Foxp3 (forkhead box P3)
- Il4 (interleukin 4)
- Il31 (interleukin 31)
- Plau (plasminogen activator, urokinase)
- Mmp2 (matrix metallopeptidase 2)
- Ctsk (cathepsin K)
- Ccnd1 (cyclin D1)
- Myl9 (myosin, light polypeptide 9, regulatory)
- Serpine1 (serine (or cysteine) peptidase inhibitor, clade E, member 1)
